# PMC7690808 F1

Organism: Homo sapiens
Source: Enrichr library PFOCR Pathways 2023
Set type: genes read from a pathway figure of a published paper
Resource: https://pfocr.wikipathways.org/

Genes (11):
CDH1, MAK, MKKS, MTOR, SMAD2, SMAD3, SMAD4, SMAD7, TGFBR1, TGFBR2, VIM

Study: PMC7690808
